Organism: Homo sapiens
Source: miEAA, miRTarBase mature

microRNAs (11):
hsa-miR-103a-3p, hsa-miR-122-5p, hsa-miR-155-5p, hsa-miR-32-5p, hsa-miR-448, hsa-miR-449a, hsa-miR-451a, hsa-miR-484, hsa-miR-655-3p, hsa-miR-92a-3p, hsa-miR-92b-3p

microRNA set: ADAM10
